Organism: Homo sapiens
Source: MSigDB 2026.2.Hs, GO molecular function

Members (9):
- AKR1C2 (aldo-keto reductase family 1 member C2)
- AKR1C1 (aldo-keto reductase family 1 member C1)
- AKR1C8 (aldo-keto reductase family 1 member C8)
- AKR1C4 (aldo-keto reductase family 1 member C4)
- RDH5 (retinol dehydrogenase 5)
- RDH16 (retinol dehydrogenase 16)
- DHRS9 (dehydrogenase/reductase 9)
- HSD17B6 (hydroxysteroid 17-beta dehydrogenase 6)
- AKR1C3 (aldo-keto reductase family 1 member C3)

Set: GOMF_ANDROSTERONE_DEHYDROGENASE_NAD_P_PLUS_ACTIVITY
androsterone dehydrogenase [NAD(P)+] activity
Exact source: GO:0047023
